very-low-density lipoprotein particle remodeling
Homo sapiens, Gene Ontology annotations

The acquisition, loss or modification of a protein or lipid within a very-low-density lipoprotein particle, including the hydrolysis of triglyceride by hepatic lipase or lipoprotein lipase and the subsequent loss of free fatty acid.

Identifier: GO:0034372
Synonyms: VDL remodeling; VDL remodelling; very-low-density lipoprotein particle remodelling
Parent terms: is a triglyceride-rich lipoprotein particle remodeling
Aspect: biological process
Evidence codes: IBA biological aspect of ancestor; IDA direct assay; IEA electronic annotation; IGI genetic interaction; IMP mutant phenotype; ISS sequence or structural similarity; TAS traceable author statement

Genes annotated directly (8):
- APOE (apolipoprotein E): involved in, IGI with UniProtKB:P08226 PMID:12401887; IDA PMID:15654758; IEA
- LCAT (lecithin-cholesterol acyltransferase): involved in, IDA PMID:15654758
- APOA4 (apolipoprotein A4): involved in, IDA PMID:2307668
- LIPC (lipase C, hepatic type): involved in, IDA PMID:8640403
- LPL (lipoprotein lipase): involved in, IMP (part of positive regulation of triglyceride transport) PMID:12573449; IDA PMID:3973011; ISS; IBA
- CETP (cholesteryl ester transfer protein): involved in, IDA PMID:24293641; IDA PMID:2833496; IBA; IEA
- APOH (apolipoprotein H): involved in, IDA (part of triglyceride transport) PMID:7417307
- APOC2 (apolipoprotein C2): involved in, TAS PMID:15778093
